Organism: Danio rerio
Source: ZFIN single-gene phenotypes, by affected structure or process
Aspect: biological process

Genes whose perturbation gives this phenotype (1):
- gpr161b (G protein-coupled receptor 161b): (disrupted) WT + MO1-gpr161b ZDB-PUB-080902-26

Further genes annotated to more specific terms (13):
fgf23 pink1 ryk vdra tph1b stc1l bcl2l16 nr3c1 slc2a1b mcu cox7a1 slc2a13b pth1a

Phenotype: calcium ion transport
The directed movement of calcium (Ca) ions into, out of or within a cell, or between cells, by means of some agent such as a transporter or pore.
Identifier: GO:0006816
Synonyms: calcium transport
Parent terms: is a metal ion transport
Child terms with annotated genes: calcium ion import (7); calcium ion transmembrane transport (6)
